KLK2
Homo sapiens, Harmonizome dataset Pathway Commons Protein-Protein Interactions

kallikrein-related peptidase 2. This gene encodes a member of the grandular kallikrein protein family. Kallikreins are a subgroup of serine proteases that are clustered on chromosome 19. Members of this family are involved in a diverse array of biological functions. The protein encoded by this gene is a highly active trypsin-like serine protease that selectively cleaves at arginine residues. This protein is primarily expressed in prostatic tissue and is responsible for cleaving pro-prostate-specific antigen into its enzymatically active form. This gene is highly expressed in prostate tumor cells and may be a prognostic maker for prostate cancer risk. Alternate splicing results in both coding and non-coding transcript variants. [provided by RefSeq, Jan 2012] (NCBI Entrez Gene Database, 3817)

Link: http://www.ncbi.nlm.nih.gov/gene/3817
Set type: interacting protein
Association: protein-protein associations from low-throughput or high-throughput protein-protein interaction data
Measurement: association by data aggregation

Genes (22):
A2M, APP, AR, IGF1, IGF2, IGFALS, IGFBP2, IGFBP3, MMP8, MMP9, POLR2A, RNF2, SEMG1, SEMG2, SERPINA3, SERPINA4, SERPINA5, SERPINB6, SERPINC1, SERPINE1, SERPINF2, SUZ12
